Organism: Homo sapiens
Source: Harmonizome dataset MiRTarBase microRNA Targets
Set type: microRNA
Association: target gene-microRNA associations from low-throughput or high-throughput microRNA targeting studies
Measurement: association by data aggregation

Genes (2):
- NTRK3 (neurotrophic receptor tyrosine kinase 3)
- HNF4A (hepatocyte nuclear factor 4 alpha)

Gene set: hsa-miR-765
microRNA 765. microRNAs (miRNAs) are short (20-24 nt) non-coding RNAs that are involved in post-transcriptional regulation of gene expression in multicellular organisms by affecting both the stability and translation of mRNAs. miRNAs are transcribed by RNA polymerase II as part of capped and polyadenylated primary transcripts (pri-miRNAs) that can be either protein-coding or non-coding. The primary transcript is cleaved by the Drosha ribonuclease III enzyme to produce an approximately 70-nt stem-loop precursor miRNA (pre-miRNA), which is further cleaved by the cytoplasmic Dicer ribonuclease to generate the mature miRNA and antisense miRNA star (miRNA*) products. The mature miRNA is incorporated into a RNA-induced silencing complex (RISC), which recognizes target mRNAs through imperfect base pairing with the miRNA and most commonly results in translational inhibition or destabilization of the target mRNA. The RefSeq represents the predicted microRNA stem-loop. [provided by RefSeq, Sep 2009] (NCBI Entrez Gene Database, 768220)
Link: http://mirtarbase.mbc.nctu.edu.tw/php/detail.php?mirtid=MIRT000030
